Organism: Homo sapiens
Source: Enrichr library Orphanet Augmented 2021
Set type: genes associated with a disease
Resource: http://www.orphadata.org/

Genes (101):
- TSPAN9 (tetraspanin 9)
- BCAR1 (BCAR1 scaffold protein, Cas family member)
- COL16A1 (collagen type XVI alpha 1 chain)
- PLXNB1 (plexin B1)
- LAMB1 (laminin subunit beta 1)
- DAB2IP (DAB2 interacting protein)
- SYDE1 (synapse defective Rho GTPase activating protein 1)
- NPDC1 (neural proliferation, differentiation and control 1)
- AMOTL2 (angiomotin like 2)
- HSPA12A (heat shock protein family A (Hsp70) member 12A)
- TMEM132A (transmembrane protein 132A)
- WFS1 (wolframin ER transmembrane glycoprotein)
- CDC42BPB (CDC42 binding protein kinase beta)
- TEAD1 (TEA domain transcription factor 1)
- CLSTN1 (calsyntenin 1)
- DKK3 (dickkopf Wnt signaling pathway inhibitor 3)
- KIAA1217 (KIAA1217)
- ASAP3 (ArfGAP with SH3 domain, ankyrin repeat and PH domain 3)
- KIRREL1 (kirre like nephrin family adhesion molecule 1)
- YAP1 (Yes1 associated transcriptional regulator)
- MPRIP (myosin phosphatase Rho interacting protein)
- ENAH (ENAH actin regulator)
- RGMB (repulsive guidance molecule BMP co-receptor b)
- DDR1 (discoidin domain receptor tyrosine kinase 1)
- B4GALNT4 (beta-1,4-N-acetyl-galactosaminyltransferase 4)
- DENND2B (DENN domain containing 2B)
- EPN2 (epsin 2)
- CNOT12 (CCR4-NOT transcription complex subunit 12)
- SLC4A3 (solute carrier family 4 member 3)
- EFNB3 (ephrin B3)
- PCBP4 (poly(rC) binding protein 4)
- AFAP1 (actin filament associated protein 1)
- ITGA3 (integrin subunit alpha 3)
- TENM3 (teneurin transmembrane protein 3)
- TBC1D16 (TBC1 domain family member 16)
- ADCY6 (adenylate cyclase 6)
- ARHGEF17 (Rho guanine nucleotide exchange factor 17)
- NLGN2 (neuroligin 2)
- NDRG4 (NDRG family member 4)
- TJP1 (tight junction protein 1)
- COL6A1 (collagen type VI alpha 1 chain)
- ARHGAP39 (Rho GTPase activating protein 39)
- NTN4 (netrin 4)
- SHROOM2 (shroom family member 2)
- SCARA3 (scavenger receptor class A member 3)
- RTKN (rhotekin)
- CACNB3 (calcium voltage-gated channel auxiliary subunit beta 3)
- PTPN21 (protein tyrosine phosphatase non-receptor type 21)
- GNA11 (G protein subunit alpha 11)
- PTPRK (protein tyrosine phosphatase receptor type K)
- DIP2C (DIP2 acetate--CoA ligase C (putative))
- PLEKHG5 (pleckstrin homology and RhoGEF domain containing G5)
- RHBDF1 (rhomboid 5 homolog 1)
- AGAP1 (ArfGAP with GTPase domain, ankyrin repeat and PH domain 1)
- PTPRU (protein tyrosine phosphatase receptor type U)
- OBSL1 (obscurin like cytoskeletal adaptor 1)
- SEMA3F (semaphorin 3F)
- PHLDB1 (pleckstrin homology like domain family B member 1)
- ADGRB2 (adhesion G protein-coupled receptor B2)
- BOK (BCL2 family apoptosis regulator BOK)
- PLXNA1 (plexin A1)
- EFNB2 (ephrin B2)
- CEP170B (centrosomal protein 170B)
- AGRN (agrin)
- LRP4 (LDL receptor related protein 4)
- AC255361
- MAGI1 (membrane associated guanylate kinase, WW and PDZ domain containing 1)
- MEGF8 (multiple EGF like domains 8)
- CAP2 (cyclase associated actin cytoskeleton regulatory protein 2)
- AHNAK2 (AHNAK nucleoprotein 2)
- GPC1 (glypican 1)
- RBFOX2 (RNA binding fox-1 homolog 2)
- PFN2 (profilin 2)
- FAT1 (FAT atypical cadherin 1)
- LAMB2 (laminin subunit beta 2)
- PTPRF (protein tyrosine phosphatase receptor type F)
- MTSS2 (MTSS I-BAR domain containing 2)
- NCKAP1 (NCK associated protein 1)
- NUAK1 (NUAK family kinase 1)
- DOCK1 (dedicator of cytokinesis 1)
- EPB41L1 (erythrocyte membrane protein band 4.1 like 1)
- MARK1 (microtubule affinity regulating kinase 1)
- EGFR (epidermal growth factor receptor)
- DLG5 (discs large MAGUK scaffold protein 5)
- RAB11FIP5 (RAB11 family interacting protein 5)
- EPHA2 (EPH receptor A2)
- DMPK (DM1 protein kinase)
- FKBP10 (FKBP prolyl isomerase 10)
- SH3D19 (SH3 domain containing 19)
- PARVA (parvin alpha)
- LAMA5 (laminin subunit alpha 5)
- CHST3 (carbohydrate sulfotransferase 3)
- CRIP2 (cysteine rich protein 2)
- CSNK1E (casein kinase 1 epsilon)
- SOX9 (SRY-box transcription factor 9)
- COL12A1 (collagen type XII alpha 1 chain)
- PCDH1 (protocadherin 1)
- APP (amyloid beta precursor protein)
- CASKIN2 (CASK interacting protein 2)
- NYAP1 (neuronal tyrosine phosphorylated phosphoinositide-3-kinase adaptor 1)
- JAG2 (jagged canonical Notch ligand 2)

Gene list: Autosomal recessive intermediate Charcot-Marie-Tooth disease type C ORPHA:369867
